Organism: Homo sapiens
Source: KEA3, prePPI library
Content: binding partners predicted by PrePPI

Interacting proteins (149):
- AAK1 (AP2 associated kinase 1)
- ABI1 (abl interactor 1)
- ABL1 (ABL proto-oncogene 1, non-receptor tyrosine kinase)
- ABL2 (ABL proto-oncogene 2, non-receptor tyrosine kinase)
- ACVR1C (activin A receptor type 1C)
- ACVR2B (activin A receptor type 2B)
- AKT1 (AKT serine/threonine kinase 1)
- ANKK1 (ankyrin repeat and kinase domain containing 1)
- ARAF (A-Raf proto-oncogene, serine/threonine kinase)
- AURKA (aurora kinase A)
- BAG4 (BAG cochaperone 4)
- BARD1 (BRCA1 associated RING domain 1)
- BCR (BCR activator of RhoGEF and GTPase)
- BMPR2 (bone morphogenetic protein receptor type 2)
- BMX (BMX non-receptor tyrosine kinase)
- BRAF (B-Raf proto-oncogene, serine/threonine kinase)
- C1orf174 (chromosome 1 open reading frame 174)
- CAMK2A (calcium/calmodulin dependent protein kinase II alpha)
- CAPRIN1 (cell cycle associated protein 1)
- CCNA2 (cyclin A2)
- CCNB1 (cyclin B1)
- CCND1 (cyclin D1)
- CCND3 (cyclin D3)
- CCNE1 (cyclin E1)
- CCNP (cyclin P)
- CDC37 (cell division cycle 37, HSP90 cochaperone)
- CDK1 (cyclin dependent kinase 1)
- CDK13 (cyclin dependent kinase 13)
- CDK2 (cyclin dependent kinase 2)
- CDK5R1 (cyclin dependent kinase 5 regulatory subunit 1)
- CDKL2 (cyclin dependent kinase like 2)
- CDKL4 (cyclin dependent kinase like 4)
- CHEK1 (checkpoint kinase 1)
- CHUK (component of inhibitor of nuclear factor kappa B kinase complex)
- CIT (citron rho-interacting serine/threonine kinase)
- CSK (C-terminal Src kinase)
- CSNK1G1 (casein kinase 1 gamma 1)
- CSNK1G3 (casein kinase 1 gamma 3)
- CSNK2A1 (casein kinase 2 alpha 1)
- CUL3 (cullin 3)
- DAPK1 (death associated protein kinase 1)
- DCLK1 (doublecortin like kinase 1)
- DCLK2 (doublecortin like kinase 2)
- DDX3X (DEAD-box helicase 3 X-linked)
- DIPK1A (divergent protein kinase domain 1A)
- DIPK2A (divergent protein kinase domain 2A)
- EGFR (epidermal growth factor receptor)
- EIF2AK3 (eukaryotic translation initiation factor 2 alpha kinase 3)
- ELAVL1 (ELAV like RNA binding protein 1)
- EP300 (EP300 lysine acetyltransferase)
- EPHA10 (EPH receptor A10)
- EPHA6 (EPH receptor A6)
- ERBB2 (erb-b2 receptor tyrosine kinase 2)
- FES (FES proto-oncogene, tyrosine kinase)
- FGFR2 (fibroblast growth factor receptor 2)
- FGFR3 (fibroblast growth factor receptor 3)
- FYN (FYN proto-oncogene, Src family tyrosine kinase)
- GIN1 (gypsy retrotransposon integrase 1)
- GRB2 (growth factor receptor bound protein 2)
- GRK2 (G protein-coupled receptor kinase 2)
- GSK3A (glycogen synthase kinase 3 alpha)
- GSK3B (glycogen synthase kinase 3 beta)
- HDAC1 (histone deacetylase 1)
- HIPK3 (homeodomain interacting protein kinase 3)
- HSP90AA1 (heat shock protein 90 alpha family class A member 1)
- HSP90AB1 (heat shock protein 90 alpha family class B member 1)
- IGF1R (insulin like growth factor 1 receptor)
- INSR (insulin receptor)
- IRAK4 (interleukin 1 receptor associated kinase 4)
- ITK (IL2 inducible T cell kinase)
- JAK1 (Janus kinase 1)
- JAK2 (Janus kinase 2)
- KIT (KIT proto-oncogene, receptor tyrosine kinase)
- LCK (LCK proto-oncogene, Src family tyrosine kinase)
- LMTK3 (lemur tail kinase 3)
- LRRK1 (leucine rich repeat kinase 1)
- LRRK2 (leucine rich repeat kinase 2)
- MAK (male germ cell associated kinase)
- MAP3K1 (mitogen-activated protein kinase kinase kinase 1)
- MAP3K2 (mitogen-activated protein kinase kinase kinase 2)
- MAP3K21 (mitogen-activated protein kinase kinase kinase 21)
- MAP3K3 (mitogen-activated protein kinase kinase kinase 3)
- MAP3K4 (mitogen-activated protein kinase kinase kinase 4)
- MAP3K5 (mitogen-activated protein kinase kinase kinase 5)
- MAP3K7 (mitogen-activated protein kinase kinase kinase 7)
- MAPK1 (mitogen-activated protein kinase 1)
- MAPK14 (mitogen-activated protein kinase 14)
- MAPK6 (mitogen-activated protein kinase 6)
- MAPK8 (mitogen-activated protein kinase 8)
- MAPK8IP3 (mitogen-activated protein kinase 8 interacting protein 3)
- MAPK9 (mitogen-activated protein kinase 9)
- MAPKAPK5 (MAPK activated protein kinase 5)
- MAST4 (microtubule associated serine/threonine kinase family member 4)
- MYLK3 (myosin light chain kinase 3)
- NEK3 (NIMA related kinase 3)
- NEK4 (NIMA related kinase 4)
- NEK5 (NIMA related kinase 5)
- NEK7 (NIMA related kinase 7)
- NEK9 (NIMA related kinase 9)
- OXSR1 (oxidative stress responsive kinase 1)
- PAK1 (p21 (RAC1) activated kinase 1)
- PAK2 (p21 (RAC1) activated kinase 2)
- PALS1 (protein associated with LIN7 1, MAGUK p55 family member)
- PDPK1 (3-phosphoinositide dependent protein kinase 1)
- PKN2 (protein kinase N2)
- PLK1 (polo like kinase 1)
- PRKAA1 (protein kinase AMP-activated catalytic subunit alpha 1)
- PRKACB (protein kinase cAMP-activated catalytic subunit beta)
- PRKCB (protein kinase C beta)
- PRKCD (protein kinase C delta)
- PRKCI (protein kinase C iota)
- PRKD1 (protein kinase D1)
- PRKD3 (protein kinase D3)
- PSKH1 (protein serine kinase H1)
- PSKH2 (protein serine kinase H2)
- PTK2 (protein tyrosine kinase 2)
- PTK2B (protein tyrosine kinase 2 beta)
- PXK (PX domain containing serine/threonine kinase like)
- RAF1 (Raf-1 proto-oncogene, serine/threonine kinase)
- RBL1 (RB transcriptional corepressor like 1)
- RET (ret proto-oncogene)
- RIOK3 (RIO kinase 3)
- RPS6KA3 (ribosomal protein S6 kinase A3)
- RPS6KB1 (ribosomal protein S6 kinase B1)
- RPS6KC1 (ribosomal protein S6 kinase C1)
- RYK (receptor like tyrosine kinase)
- SCYL3 (SCY1 like pseudokinase 3)
- SRC (SRC proto-oncogene, non-receptor tyrosine kinase)
- SRPK1 (SRSF protein kinase 1)
- SRPK2 (SRSF protein kinase 2)
- STAT1 (signal transducer and activator of transcription 1)
- STK24 (serine/threonine kinase 24)
- STK25 (serine/threonine kinase 25)
- STK26 (serine/threonine kinase 26)
- SYK (spleen associated tyrosine kinase)
- TEC (tec protein tyrosine kinase)
- TGFBR1 (transforming growth factor beta receptor 1)
- TNF (tumor necrosis factor)
- TOR1AIP1 (torsin 1A interacting protein 1)
- TRIB3 (tribbles pseudokinase 3)
- VRK1 (VRK serine/threonine kinase 1)
- WDR20 (WD repeat domain 20)
- WEE1 (WEE1 G2 checkpoint kinase)
- YES1 (YES proto-oncogene 1, Src family tyrosine kinase)
- YWHAB (tyrosine 3-monooxygenase/tryptophan 5-monooxygenase activation protein beta)
- YWHAE (tyrosine 3-monooxygenase/tryptophan 5-monooxygenase activation protein epsilon)
- YWHAG (tyrosine 3-monooxygenase/tryptophan 5-monooxygenase activation protein gamma)
- YWHAQ (tyrosine 3-monooxygenase/tryptophan 5-monooxygenase activation protein theta)
- ZEB2 (zinc finger E-box binding homeobox 2)

Kinase: PDIK1L (PDLIM1 interacting kinase 1 like)
